Organism: Homo sapiens
Source: Orphanet rare diseases and associated genes

Associated genes (1):
- TELO2 (telomere maintenance 2): disease-causing germline mutation(s), PMID:27132593

Disease: TELO2-related intellectual disability-neurodevelopmental disorder
A rare genetic multiple congenital anomalies/dysmorphic syndrome characterized by global developmental delay and intellectual disability, infantile hypotonia, microcephaly, movement disorder, and impaired balance. More variable manifestations are hearing loss, cortical visual impairment, abnormalities of fingers and/or toes, congenital cardiac anomalies, kyphoscoliosis, dysmorphic facial features, abnormal sleep pattern, and seizures, among others.
Identifier: ORPHA:488642
Parent terms: is a Multiple congenital anomalies/dysmorphic syndrome-intellectual disability; is a Genetic multiple congenital anomalies/dysmorphic syndrome-intellectual disability; is a Rare genetic ophthalmic disorder with cortical involvement; is a Rare ophthalmic disorder with cortical involvement
